Gene set: WP_ONE_CARBON_METABOLISM
Species: Homo sapiens
Database: MSigDB 2026.2.Hs, WikiPathways
Description: One carbon metabolism
Exact source: WP241

Members (29):
TCN2, ALDH1L1, DNMT1, SHMT1, MTRR, CHDH, AMT, SHMT2, GLRX, FTCD, AHCYL2, MTHFS, MTHFR, TYMS, MTHFD1, ATIC, MAT2B, MTFMT, MTHFD2, DNMT3B, MTR, MAT1A, DNMT3A, FOLH1, MTHFD1L,
GART, DHFR, AHCY, BHMT
